Compounds and their targets, DGIdb
Organism: Homo sapiens

Fused heterocyclic compound 10: XDH (TTD)
Fused heterocyclic compound 11: XDH (TTD)
Fused heterocyclic compound 4: XDH (TTD)
Fused heterocyclic compound 7: XDH (TTD)
PMID27841045-Compound-129: XDH (TTD)
PMID27841045-Compound-131: XDH (TTD)
PMID27841045-Compound-133: XDH (TTD)
PMID27841045-Compound-135: XDH (TTD)
PMID27841045-Compound-144: XDH (TTD)
PMID27841045-Compound-145: XDH (TTD)
PMID27841045-Compound-156: XDH (TTD)
Azaindole derivative 5: XDH (TTD)
Azole benzene derivative 2: XDH (TTD)
Azole benzene derivative 4: XDH (TTD)
Fused heterocyclic compound 3: XDH (TTD)
Fused heterocyclic compound 6: XDH (TTD)
PMID27841045-Compound-130: XDH (TTD)
TIGULIXOSTAT: XDH (TTD)
PMID27841045-Compound-132: XDH (TTD)
Fused heterocyclic compound 2: XDH (TTD)
Fused heterocyclic compound 9: XDH (TTD)
PMID27841045-Compound-134: XDH (TTD)
PMID27841045-Compound-155: XDH (TTD)
PMID27841045-Compound-157: XDH (TTD)
Azaindole derivative 3: XDH (TTD)
Azaindole derivative 4: XDH (TTD)
Azole benzene derivative 1: XDH (TTD)
Fused heterocyclic compound 1: XDH (TTD)
Fused heterocyclic compound 5: XDH (TTD)
Fused heterocyclic compound 8: XDH (TTD)
BENDAZAC: XDH (inhibitor; ChEMBL)
ALLOPURINOL SODIUM: XDH (inhibitor; ChEMBL)
TOPIROXOSTAT: XDH (inhibitor; ChEMBL, TTD)
OXYPURINOL: XDH (inhibitor; ChEMBL, TTD, TdgClinicalTrial)
COMPOUND 20 [PMID: 34432979]: XIAP (GuideToPharmacology); BIRC2 (GuideToPharmacology)
DIETHYLNORSPERMINE: XIAP (NCI)
PMID25980951-Compound-15: XIAP (TTD)
PMID25980951-Compound-28: XIAP (TTD)
PMID25980951-Compound-30: XIAP (TTD)
PMID25980951-Compound-12: XIAP (TTD)
